# regulation of amyloid precursor protein biosynthetic process (GO:0042984)

Organism: Danio rerio
Source: FishEnrichr library GO Biological Process GeneRIF Predicted zscore
Set type: genes predicted for the term from their co-expression with genes already linked to it

Genes (71):
- acvrl1 (activin A receptor like type 1)
- ahi1 (Abelson helper integration site 1)
- aldh1a2 (aldehyde dehydrogenase 1 family, member A2)
- aqp8a.1 (aquaporin 8a, tandem duplicate 1)
- atp6v0ca (ATPase H+ transporting V0 subunit ca)
- ccdc136b (coiled-coil domain containing 136b)
- ccdc80 (coiled-coil domain containing 80)
- cdc14aa (cell division cycle 14Aa)
- cdh5 (cadherin 5)
- cdkl1 (cyclin dependent kinase like 1 (CDC2 related kinase))
- cep72 (centrosomal protein 72)
- cetn4 (centrin 4)
- cfap298 (cilia and flagella associated protein 298)
- cfap53 (cilia and flagella associated protein 53)
- chd5 (chromodomain helicase DNA binding protein 5)
- clstn1 (calsyntenin 1)
- cntn1b (contactin 1b)
- cplx2a (complexin 2a)
- crip2 (cysteine rich protein 2)
- daw1 (dynein assembly factor with WD repeats 1)
- dll4 (delta like canonical Notch ligand 4)
- dmrt1 (doublesex and mab-3 related transcription factor 1)
- dnaaf4 (dynein axonemal assembly factor 4)
- drc4 (dynein regulatory complex subunit 4)
- dzip1l (DAZ interacting zinc finger protein 1 like)
- egfl7 (EGF like domain multiple 7)
- ehd1b (EH domain containing 1b)
- eng (endoglin)
- epas1b (endothelial PAS domain protein 1b)
- fosl2 (FOS like 2, AP-1 transcription factor subunit)
- gadd45ab (growth arrest and DNA damage inducible alpha b)
- gas6 (growth arrest specific 6)
- gja1b (gap junction protein alpha 1b)
- gsdf (gonadal somatic cell derived factor)
- heg1 (heart development protein with EGF like domains 1)
- hey2 (hes related family bHLH transcription factor with YRPW motif 2)
- ift54 (intraflagellar transport 54)
- ift56 (intraflagellar transport 56)
- ift88 (intraflagellar transport 88 homolog)
- igf2b (insulin like growth factor 2b)
- igfbp6b (insulin like growth factor binding protein 6b)
- il4r.1 (interleukin 4 receptor, tandem duplicate 1)
- jdp2b (Jun dimerization protein 2b)
- kdr (kinase insert domain receptor (a type III receptor tyrosine kinase))
- kdrl (kinase insert domain receptor like)
- kif17 (kinesin family member 17)
- ldb2a (LIM domain binding 2a)
- mtbl (metallothionein-B-like)
- ncln (nicalin)
- ndrg4 (NDRG family member 4)
- notch1b (notch receptor 1b)
- odad3 (outer dynein arm docking complex subunit 3)
- pth2 (parathyroid hormone 2)
- rhoua (ras homolog family member Ua)
- s100b (S100 calcium binding protein, beta (neural))
- slc1a2b (solute carrier family 1 member 2b)
- slc2a10 (solute carrier family 2 member 10)
- slc4a4a (solute carrier family 4 member 4a)
- snap25a (synaptosome associated protein 25a)
- socs3a (suppressor of cytokine signaling 3a)
- sox18 (SRY-box transcription factor 18)
- sox7 (SRY-box transcription factor 7)
- spry4 (sprouty homolog 4 (Drosophila))
- sptan1 (spectrin alpha, non-erythrocytic 1)
- stk36 (serine/threonine kinase 36 (fused homolog, Drosophila))
- sycp1 (synaptonemal complex protein 1)
- tie1 (tyrosine kinase with immunoglobulin-like and EGF-like domains 1)
- tmem88a (transmembrane protein 88 a)
- ttll3 (tubulin tyrosine ligase-like family, member 3)
- wnk1b (WNK lysine deficient protein kinase 1b)
- zbtb4 (zinc finger and BTB domain containing 4)
